phospholipase C-activating G protein-coupled acetylcholine receptor signaling pathway
Homo sapiens, Gene Ontology annotations

A phospholipase C-activating G protein-coupled receptor signaling pathway initiated by acetylcholine binding to its receptor on the surface of a target cell, and ending with the regulation of a downstream cellular process, e.g. transcription.

Identifier: GO:0007207
Synonyms: activation of phospholipase C activity by muscarinic acetylcholine receptor signalling pathway; muscarinic receptor signaling pathway via activation of PLC; phospholipase C-activating G-protein coupled acetylcholine receptor signaling pathway
Parent terms: is a phospholipase C-activating G protein-coupled receptor signaling pathway; is a G protein-coupled acetylcholine receptor signaling pathway
Aspect: biological process
Evidence codes: IEA electronic annotation; TAS traceable author statement

Genes annotated directly (3):
- CHRM1 (cholinergic receptor muscarinic 1): involved in, TAS PMID:8139539
- CHRM2 (cholinergic receptor muscarinic 2): involved in, TAS PMID:2739737
- GNA15 (G protein subunit alpha 15): involved in, TAS PMID:7797501

Genes annotated directly: involved in, IEA (5):
CHRM3 GNA11 ITPR1 PLCB1 PRKCB
